# regulation of retrograde vesicle-mediated transport, Golgi to ER

Organism: Canis lupus familiaris
Source: Gene Ontology annotations
Aspect: biological process
Evidence codes: IBA biological aspect of ancestor; IEA electronic annotation

Any process that modulates the frequency, rate or extent of retrograde vesicle-mediated transport, Golgi to ER.

Genes annotated directly (2):
- BET1L (Bet1 golgi vesicular membrane trafficking protein like): involved in, IBA; IEA
- RAB33B (RAB33B, member RAS oncogene family): involved in, IEA

Identifier: GO:2000156
Synonyms: regulation of cis-Golgi to rough endoplasmic reticulum transport; regulation of cis-Golgi to rough endoplasmic reticulum vesicle-mediated transport; regulation of cis-Golgi to rough ER transport; regulation of cis-Golgi to rough ER vesicle-mediated transport; regulation of retrograde (Golgi to ER) transport; regulation of retrograde transport, Golgi to endoplasmic reticulum
Parent terms: is a regulation of vesicle-mediated transport
Regulates: regulates retrograde vesicle-mediated transport, Golgi to endoplasmic reticulum
